Organism: Mus musculus (genes given as human orthologs)
Source: Harmonizome dataset MPO Gene-Phenotype Associations
Set type: phenotype
Association: gene-phenotype associations from phenotyping studies of knockout mice
Measurement: association by various assays depending on phenotype

Genes (2):
CD84, SH2D1A

Set: abnormal long lived plasma cell morphology
any structural anomaly of a fully differentiated plasma cell that lives for years, as opposed to months, secretes immunoglobulin, and has the phenotype weakly CD19-positive, CD20-negative, CD38-negative, strongly CD138-positive, MHC Class II-negative, surface immunoglobulin-negative, IgD-negative, and strongly CXCR4-positive; the majority of these cells of this type reside in the bone marrow (Mammalian Phenotype Ontology, MP_0010084)
Link: http://www.informatics.jax.org/searches/Phat.cgi?id=MP:0010084
